Curated Gene Ontology annotations of one organism
Evidence codes: ISS sequence or structural similarity

mitochondrial inner membrane (cellular component, GO:0005743)
- MT-CYB (Cytochrome b): located in, ISS

Organism: Catharus guttatus
